Organism: Homo sapiens
Source: Harmonizome dataset DGIdb Drug Targets 2026
Set type: drug
Association: protein-drug associations by data aggregation and curation
Measurement: association by data aggregation

Genes (12):
WRN, KAT2A, ALOX15, PLK1, MAPK1, HPGD, ESR1, ALDH1A1, HSD17B10, MAPT, VDR, CYP3A4

Gene set: GUTHION
Link: https://dgidb.org/results?searchType=drug&searchTerms=GUTHION
